GO term: translation repressor activity, non-nucleic acid binding
Species: Mus musculus
Database: Gene Ontology annotations
Description: Antagonizes the ribosome-mediated translation of mRNA into a polypeptide but does not bind directly to nucleic acid.
Identifier: GO:0000901
Parent terms: is a translation repressor activity
Aspect: molecular function
Evidence codes: ISO sequence orthology

Genes annotated directly (1):
- Bc1 (brain cytoplasmic RNA 1): enables, ISO
